PMC6503873-aging-11-101904-s002.xlsx-BL Y Vs CON Y-Down-regulated Genes
Homo sapiens, Enrichr library Rummagene signatures

Study: PMC6503873
Set type: gene sets mined from supplementary tables of open-access papers
Resource: https://rummagene.com/

Labelled down (67):
ACVR2B ANGPT1 AQP4 ARHGEF37 ASB14 CA14 CDCA7L CIART CPEB3 CTAGE1 CTAGE15 CTAGE4 CTAGE6 CTAGE8 CTAGE9 CXXC5 DBP DDIT4 DUSP7 FAM131B FAM78A GAB1 GADD45G GLRB HLF
HOXA11 ITGB6 KBTBD13 KBTBD2 KY LBX1 LGALSL MACO1 MIA2 MID1IP1 MOB3B MPP7 MSTN MYLIP NDRG3 NFKBIA NPHP1 NR1D2 NR3C2 P2RY1 PDP1 PDZRN3 PER1 PER3 PITX3
PLCL2 RASL12 RGMB RHOBTB1 SEC14L5 SERTAD3 SGPL1 SKIL SLC12A2 TEF TENT5C TESK2 TMCC2 TOB2 TRIB1 UBALD2 VSIG10
